Gene set: xpb
Species: Homo sapiens
Database: Harmonizome dataset GeneRIF Biological Term Annotations
Set type: biological term
Association: gene-biological term associations from literature-supported statements describing functions of genes
Measurement: association by literature curation

Genes (9):
- ILF3 (interleukin enhancer binding factor 3)
- GTF2H2 (general transcription factor IIH subunit 2)
- ERCC2 (ERCC excision repair 2, TFIIH core complex helicase subunit)
- ERCC1 (ERCC excision repair 1, endonuclease non-catalytic subunit)
- GTF2H5 (general transcription factor IIH subunit 5)
- GTF2H4 (general transcription factor IIH subunit 4)
- ERCC4 (ERCC excision repair 4, endonuclease catalytic subunit)
- RIGI (RNA sensor RIG-I)
- ERCC3 (ERCC excision repair 3, TFIIH core complex helicase subunit)
